glomerulus development
Rattus norvegicus, Gene Ontology annotations

The progression of the glomerulus over time from its initial formation until its mature state. The glomerulus is a capillary tuft which forms a close network with the visceral epithelium (podocytes) and the mesangium to form the filtration barrier and is surrounded by Bowman's capsule in nephrons of the vertebrate kidney. The glomerulus is part of the nephron and is restricted to one body segment.

Identifier: GO:0032835
Synonyms: glomerular development
Parent terms: is a animal gross anatomical part developmental process; part of nephron development
Child terms with annotated genes: glomerular basement membrane development (12); glomerular epithelium development (27); glomerulus vasculature development (21); glomerulus morphogenesis (11); metanephric glomerulus development (11)
Aspect: biological process
Evidence codes: IBA biological aspect of ancestor; IEA electronic annotation; ISO sequence orthology; ISS sequence or structural similarity

Genes annotated directly (5):
- Heyl (hes-related family bHLH transcription factor with YRPW motif-like): involved in, IEA; ISO
- Myo1e (myosin IE): involved in, IBA
- Ptpro (protein tyrosine phosphatase, receptor type, O): involved in, IEA; ISO
- Tcf21 (transcription factor 21): acts upstream of or within, ISO | involved in, ISS
- Wt1 (WT1 transcription factor): involved in, ISS; ISO

Genes annotated directly: acts upstream of or within, ISO (10):
Bcl2 C5 Cd2ap Cfh Cfi Comt Hs3st3a1 Hs3st3b1 Vangl2 Wwtr1

Genes annotated directly: involved in, ISO (4):
Plce1, Enpep, Ednra, Actn4

Further genes annotated to more specific terms (46):
- Mef2c (myocyte enhancer factor 2C)
- Magi2 (membrane associated guanylate kinase, WW and PDZ domain containing 2)
- Gpr4 (G protein-coupled receptor 4)
- Hes1 (hes family bHLH transcription factor 1)
- Cd34 (CD34 molecule)
- Osr1 (odd-skipped related transcription factor 1)
- Sulf2 (sulfatase 2)
- Notch1 (notch receptor 1)
- Notch3 (notch receptor 3)
- Acta2 (actin alpha 2, smooth muscle)
- Col4a3 (collagen type IV alpha 3 chain)
- Bmp4 (bone morphogenetic protein 4)
- Aqp1 (aquaporin 1)
- Mpv17 (mitochondrial inner membrane protein MPV17)
- Ahr (aryl hydrocarbon receptor)
- Pdgfra (platelet derived growth factor receptor alpha)
- Mtss1 (MTSS I-BAR domain containing 1)
- Basp1 (brain abundant, membrane attached signal protein 1)
- Angpt1 (angiopoietin 1)
- Pecam1 (platelet and endothelial cell adhesion molecule 1)
- Ctnnd1 (catenin delta 1)
- Kirrel3 (kirre like nephrin family adhesion molecule 3)
- Asxl1 (ASXL transcriptional regulator 1)
- Nid1 (nidogen 1)
- Ampd2 (adenosine monophosphate deaminase 2)
- Podxl (podocalyxin-like)
- Jag1 (jagged canonical Notch ligand 1)
- Lgr4 (leucine-rich repeat-containing G protein-coupled receptor 4)
- Foxj1 (forkhead box J1)
- Prom1 (prominin 1)
- Lamb2 (laminin subunit beta 2)
- Egr1 (early growth response 1)
- Klf15 (KLF transcription factor 15)
- Foxc2 (forkhead box C2)
- Notch2 (notch receptor 2)
- Cd24 (CD24 molecule)
- Ext1 (exostosin glycosyltransferase 1)
- Sulf1 (sulfatase 1)
- Lhx1 (LIM homeobox 1)
- Pdgfrb (platelet derived growth factor receptor beta)
- Nphs2 (NPHS2 stomatin family member, podocin)
- Edn1 (endothelin 1)
- Col4a4 (collagen type IV alpha 4 chain)
- Angpt2 (angiopoietin 2)
- Foxc1 (forkhead box C1)
- Pdgfb (platelet derived growth factor subunit B)
